Set: rec8
Organism: Homo sapiens
Source: Harmonizome dataset GeneRIF Biological Term Annotations
Set type: biological term
Association: gene-biological term associations from literature-supported statements describing functions of genes
Measurement: association by literature curation
REC8 meiotic recombination protein. This gene encodes a member of the kleisin family of SMC (structural maintenance of chromosome) protein partners. The protein localizes to the axial elements of chromosomes during meiosis in both oocytes and spermatocytes. In the mouse, the homologous protein is a key component of the meiotic cohesion complex, which regulates sister chromatid cohesion and recombination between homologous chromosomes. Multiple alternatively spliced variants, encoding the same protein, have been found for this gene. [provided by RefSeq, Jul 2008] (NCBI Entrez Gene Database, 9985)

Genes (2):
- MOS (MOS proto-oncogene, serine/threonine kinase)
- REC8 (REC8 meiotic cohesin complex component)
